Organism: Rattus norvegicus
Source: miEAA, GO Annotations indirect mature

microRNAs (2):
- rno-miR-433-3p
- rno-miR-206-3p

microRNA set: response to muscle activity (GO:0014850)
